# mitochondrial complex IV deficiency nuclear type 6

Organism: Homo sapiens
Source: Rat Genome Database disease ontology annotations
Evidence codes: IAGP association of genotype and phenotype

A COX deficiency, infantile mitochondrial myopathy that has material basis in compound heterozygous mutation in the COX15 gene on chromosome 10q24.

Genes annotated directly (1):
- COX15 (cytochrome c oxidase assembly factor COX15): IAGP from OMIM; IAGP from ClinVar PMID:12474143; IAGP from ClinVar PMID:15863660; 2 more

Identifier: DOID:0080358
Synonyms: CEMCOX2; COX15-RELATED CONDITION; fatal infantile cardioencephalomyopathy due to cytochrome c oxidase deficiency 2; MC4DN6
Parent terms: is a COX deficiency, infantile mitochondrial myopathy; is a autosomal recessive disease
